Organism: Caenorhabditis elegans
Source: Alliance of Genome Resources curated wild-type expression

Genes expressed here (3):
- ten-1 (EGF-like domain-containing protein;Teneurin-1;Tox-GHH domain-containing protein): (Nematoda Life Stage, in situ reporter) PMID:15936327
- elt-6 (Transcription factor elt-6): (Nematoda Life Stage, in situ reporter) PMID:11532911
- egl-18 (Putative transcription factor egl-18): (Nematoda Life Stage, in situ reporter) PMID:11532911

Structure: ABplpaappppp
embryonic cell
Identifier: WBbt:0005947
Parent terms: is a apoptotic cell; is a embryonic cell
